# creatine kinase activity

Organism: Macaca mulatta
Source: Gene Ontology annotations
Aspect: molecular function
Evidence codes: IBA biological aspect of ancestor; IEA electronic annotation; ISS sequence or structural similarity

Catalysis of the reaction: ATP + creatine = N-phosphocreatine + ADP + 2 H+.

Genes annotated directly (4):
- CKM (creatine kinase, M-type): enables, IBA; IEA; ISS
- CKMT2 (creatine kinase, mitochondrial 2): enables, IBA; IEA
- CKB (creatine kinase B): enables, IEA; IBA
- LOC114669858 (creatine kinase U-type, mitochondrial): enables, IBA; IEA

Identifier: GO:0004111
Parent terms: is a kinase activity; is a phosphotransferase activity, nitrogenous group as acceptor
